Gene set: HP_CARDIORESPIRATORY_ARREST
Species: Homo sapiens
Database: MSigDB 2026.2.Hs, Human Phenotype Ontology
Description: Cardiorespiratory arrest
Exact source: HP:0006543

Members (15):
ADGRG6, COL2A1, DDC, DOT1L, GET3, GPX4, KIT, LAMP2, MYL2, RFC4, SCO2, SLC25A20, SLC2A10, TSPYL1, TXNDC15
